voltage-gated channel activity
Danio rerio, FishEnrichr library Phenotype GeneRIF Predicted zscore

Set type: genes predicted for the term from their co-expression with genes already linked to it

Genes (76):
- abrab (actin binding Rho activating protein b)
- appa (amyloid beta precursor protein a)
- appb (amyloid beta precursor protein b)
- atp6v1aa (ATPase H+ transporting V1 subunit Aa)
- bhlhe40 (basic helix-loop-helix family, member e40)
- cacna1aa (calcium voltage-gated channel subunit alpha1 Aa)
- cacna1ab (calcium voltage-gated channel subunit alpha1 Ab)
- cacng2a (calcium voltage-gated channel auxiliary subunit gamma 2a)
- calcr (calcitonin receptor)
- ccdc136b (coiled-coil domain containing 136b)
- cdk5r1b (cyclin dependent kinase 5, regulatory subunit 1b (p35))
- chd5 (chromodomain helicase DNA binding protein 5)
- chrna6 (cholinergic receptor, nicotinic, alpha 6)
- clcn2b (chloride voltage-gated channel 2b)
- clstn1 (calsyntenin 1)
- cnr1 (cannabinoid receptor 1)
- cntn1b (contactin 1b)
- cplx2a (complexin 2a)
- crim1 (cysteine rich transmembrane BMP regulator 1 (chordin-like))
- dmxl2 (Dmx like 2)
- dpysl3 (dihydropyrimidinase like 3)
- draxina (dorsal inhibitory axon guidance protein a)
- eno2 (enolase 2)
- fat1a (FAT atypical cadherin 1a)
- foxo3b (forkhead box O3b)
- gabrb2a (gamma-aminobutyric acid type A receptor subunit beta2a)
- galr2b (galanin receptor 2b)
- gas7a (growth arrest specific 7a)
- glcci1a (glucocorticoid induced 1a)
- glra1 (glycine receptor, alpha 1)
- gnb1a (G protein subunit beta 1a)
- gpia (glucose-6-phosphate isomerase a)
- hipk2 (homeodomain interacting protein kinase 2)
- ip6k2a (inositol hexakisphosphate kinase 2a)
- kcnh1a (potassium voltage-gated channel subfamily H member 1a)
- kidins220b (kinase D interacting substrate 220b)
- kif1b (kinesin family member 1B)
- kirrel1a (kirre like nephrin family adhesion molecule 1a)
- kitb (KIT proto-oncogene, receptor tyrosine kinase b)
- ldb2a (LIM domain binding 2a)
- lhx4 (LIM homeobox 4)
- LOC101883726
- lurap1 (leucine rich adaptor protein 1)
- macf1a (microtubule actin crosslinking factor 1a)
- map1b (microtubule-associated protein 1B)
- mapk10 (mitogen-activated protein kinase 10)
- mbpa (myelin basic protein a)
- mef2cb (myocyte enhancer factor 2cb)
- mtor (mechanistic target of rapamycin kinase)
- mul2 (mitochondrial E3 ubiquitin protein ligase 2)
- myog (myogenin)
- nav3 (neuron navigator 3)
- ncs1a (neuronal calcium sensor 1a)
- ndrg4 (NDRG family member 4)
- neurod1 (neuronal differentiation 1)
- ntrk3a (neurotrophic tyrosine kinase, receptor, type 3a)
- olfm1a (olfactomedin 1a)
- otx2b (orthodenticle homeobox 2b)
- paqr7b (progestin and adipoQ receptor family member VII, b)
- pcdh15a (protocadherin-related 15a)
- pcdh17 (protocadherin 17)
- pcdh19 (protocadherin 19)
- per1b (period circadian clock 1b)
- plxnb2b (plexin b2b)
- qkia (QKI, KH domain containing, RNA binding a)
- rab6a (RAB6A, member RAS oncogene family)
- robo2 (roundabout, axon guidance receptor, homolog 2 (Drosophila))
- scn8aa (sodium channel, voltage gated, type VIII, alpha subunit a)
- slc17a7a (solute carrier family 17 member 7a)
- slc6a5 (solute carrier family 6 member 5)
- snap25a (synaptosome associated protein 25a)
- sptan1 (spectrin alpha, non-erythrocytic 1)
- vamp2 (vesicle-associated membrane protein 2)
- zbtb4 (zinc finger and BTB domain containing 4)
- zdhhc16a (zDHHC palmitoyltransferase 16a)
- zic1 (zic family member 1 (odd-paired homolog, Drosophila))
